hereditary spastic paraplegia 6
Rattus norvegicus, Alliance of Genome Resources disease annotations

A hereditary spastic paraplegia that is usually characterized by rapidly progressive and severe spastic paraplegia and has material basis in mutation in the NIPA1 gene on chromosome 15q11.2.

Identifier: DOID:0110811
Synonyms: autosomal dominant familial spastic paraplegia type 3; autosomal dominant spastic paraplegia 6; autosomal dominant spastic paraplegia type 6; familial spastic paraplegia, autosomal dominant 3; FSP3; NIPA1-related condition
Parent terms: is a autosomal dominant disease; is a hereditary spastic paraplegia
Evidence codes: IEA electronic annotation

Associated genes (1):
- Nipa1 (NIPA magnesium transporter 1): implicated via orthology, IEA based on NIPA1 (Hsa)
